Organism: Mus musculus
Source: Mouse Genome Informatics, Mammalian Phenotype annotations of single-gene genotypes

Genes whose perturbation gives this phenotype (1):
- Hnrnpa1 (heterogeneous nuclear ribonucleoprotein A1): Hnrnpa1<tm1.1Cyf>/Hnrnpa1<tm1.1Cyf> PMID:28077597

Phenotype: tongue muscle hypoplasia
decrease in the number of normal cells in normal arrangement in the tongue muscle, typically resulting in decreased size
Identifier: MP:0030421
Synonyms: hypoplastic lingual muscle; hypoplastic tongue muscle; lingual muscle hypoplasia
Parent terms: is a abnormal tongue muscle morphology; is a skeletal muscle hypoplasia
